# BEM1

Organism: Saccharomyces cerevisiae
Source: YeastEnrichr library PPI Hubs BioGRID 2018
Set type: interaction partners of the named gene

Genes (90):
VAM7 SEC18 BCK1 VBA5 SEC8 NYV1 SNC1 AVO1 SEC5 PFU1 SEC6 NBA1 CDC20 RKR1 VPS33 CYC8 SEC17 COF1 SKM1 VTI1 SFK1 VAM3 ACT1 EXO70 GTA1
LAS17 SSB2 EST2 FUS3 KSP1 MSB1 MPS1 PHO8 SNC2 CDC24 YPT7 SSN8 STE5 RGA2 STE7 STE20 BOI2 CDC28 MTH1 EXO84 CLA4 RPS2 SEC3 NAB2 CAF130
PUF2 MSB2 MET31 NFU1 KEL2 VPS16 SSO1 FPK1 YNR071C VAM6 CCR4 STE11 SWE1 LDB16 FAR1 YKT6 VPS1 VAC8 BOI1 PAL2 AFI1 PDR3 SSO2 LDB18 RSR1
CRM1 CDC55 PBS2 RHO1 CDC42 YPR1 SEC15 RRP7 DSS1 STD1 BEM1 AXL2 SEC10 EFR3 PFY1
